Organism: Caenorhabditis elegans
Source: WormBase phenotype annotations

Genes whose perturbation gives this phenotype (1):
- adh-1 (Alcohol dehydrogenase 1): (allele) WBPaper00046860

Phenotype: starved L1 larvae aggregation variant
Animals exhibit variations in the aggregation behavior of starved L1 larvae, compared to controls.
Identifier: WBPhenotype:0002398
Parent terms: is a larval behavior variant
